Organism: Homo sapiens
Source: Human Phenotype Ontology gene annotations

Genes with this phenotype in their diseases (3):
- KIF3B (kinesin family member 3B): retinitis pigmentosa 89 (OMIM:618955)
- PDE6H (phosphodiesterase 6H): achromatopsia 6 (OMIM:610024, 3/3)
- PEX12 (peroxisomal biogenesis factor 12): peroxisome biogenesis disorder type 3B (OMIM:266510, 1/1)

Further genes annotated to more specific terms (2):
- ABCA4 (ATP binding cassette subfamily A member 4)
- CACNA1F (calcium voltage-gated channel subunit alpha1 F)

Phenotype: Abnormal light-adapted flicker electroretinogram
Identifier: HP:0030473
Synonyms: Abnormal light adapted flicker electroretinogram; Abnormal light-adapted 30Hz flicker electroretinogram; Abnormal light-adapted 30Hz flicker ERG; Abnormal light-adapted flicker ERG
Parent terms: is a Abnormal light-adapted electroretinogram
Child terms with annotated genes: Abnormal amplitude of light-adapted flicker electroretinogram (2)
